Arf6 downstream pathway
Rattus norvegicus, NCI-Nature Pathway Interaction Database, Enrichment Map gene sets

Note: members projected from human orthologs

Genes (13):
Rab11fip3, Rac1, Nme1, Pld1, Mapk3, Rhoa, Rab11a, Pld2, Arf1, Arf6, Kalrn, Mapk1, Tiam1
